Organism: Danio rerio
Source: Gene Ontology annotations
Aspect: biological process
Evidence codes: IBA biological aspect of ancestor; IEA electronic annotation; IMP mutant phenotype; ISS sequence or structural similarity

Genes annotated directly (4):
- lamp2 (lysosome associated membrane protein 2): acts upstream of or within, IMP PMID:31228518
- vcp (valosin containing protein): involved in, ISS
- hdac10 (histone deacetylase 10): involved in, ISS
- yod1 (YOD1 deubiquitinase): involved in, ISS

Genes annotated directly: involved in, IBA (6):
rab3gap2, uvrag, vps13a, vps13c, vps41, vti1a

Genes annotated directly: involved in, IEA (4):
map1lc3cl, pik3r4, vps25, vps37ba

Further genes annotated to more specific terms (67):
acbd5a, afg2b, ambra1a, ambra1b, arl8ba, atg101, atg13, atg14, atg16l1, atg16l2, atg3, atg4b, atg4da, atg5, atg7, atg9b, atp6v0a1a, atp6v0a1b, atp6v0a2a, bcas3, becn1, bnip3, bnip4, ddrgk1, elapor1,
emc6, gabarapa, mfsd8, nipsnap1, nipsnap2, nipsnap3a, pacs2, pex2, pik3c3, rab1aa, rab33bb, rb1cc1, retreg1, retreg2, retreg3, rimoc1, rnf213a, si:ch211-212k18.15, si:ch211-260e23.9, si:ch73-173p19.2, si:dkey-28b4.8, snx14, snx30, snx7, spns1,
stbd1, sting1, tcirg1a, tecpr1a, tex264b, tmem41b, tp53inp2b, ufc1, ufl1, ufm1, vmp1, vps39, wdr45, wdr45b, wdr81, wipi2, ykt6

GO term: macroautophagy
The autophagic process that proceeds via the formation of an autophagosome.
Identifier: GO:0016236
Parent terms: is a autophagy
Child terms with annotated genes: mitophagy (20); pexophagy (5); aggrephagy (4); nucleophagy (11); reticulophagy (14); glycophagy (5); autophagosome-lysosome fusion (2); autophagosome maturation (14); xenophagy (1); autophagosome organization (36)
